# cardiac neural crest

Organism: Danio rerio
Source: ZFIN single-gene phenotypes, by affected structure or process
Aspect: zebrafish anatomy

Neural crest that migrates into the pharyngeal arches and heart, forming connective tissue that separates the vessels of the heart.

Genes whose perturbation gives this phenotype (3):
- lbx2 (ladybird homeobox 2): (spatial pattern) lbx2<zf3009/zf3009> ZDB-PUB-180421-1
- masp1 (MBL associated serine protease 1): (increased amount) AB + MO4-masp1 ZDB-PUB-170305-1
- rad21a (RAD21 cohesin complex component a): (mislocalised) rad21a<nz171/nz171> ZDB-PUB-151001-6; (accumulation otic vesicle posterior region) rad21a<nz171/nz171> ZDB-PUB-151001-6

Identifier: ZFA:0001648
Parent terms: is a neural crest
